Organism: Homo sapiens
Source: Harmonizome dataset HMDB Metabolites of Enzymes
Set type: metabolite
Association: protein-metabolite associations by manual literature curation
Measurement: association by literature curation

Genes (34):
APOA1 APOA4 APOA5 APOB APOC3 APOE CD36 CEL CES1 CETP CPT1A CPT1B CPT2 DGAT1 DGAT2 LIPA LIPC LIPE LIPF LIPG LPL MGLL MOGAT1 MOGAT2 MOGAT3
MTTP P4HB PLB1 PNLIP PNLIPRP1 PNLIPRP2 PNPLA3 PNPLA4 SLC27A1

Set: TG(18:1(11Z)/20:5(5Z,8Z,11Z,14Z,17Z)/22:6(4Z,7Z,10Z,13Z,16Z,19Z))
Link: http://www.hmdb.ca/metabolites/HMDB49637
